Organism: Nakaseomyces glabratus CBS 138
Source: Gene Ontology annotations
Aspect: cellular component
Evidence codes: IEA electronic annotation

Genes annotated directly: part of, IEA (13):
CAGL0L11792g, CAGL0L07458g, CAGL0J03630g, SMD2, HSP60, CAGL0J09592g, CAGL0G09933g, CAGL0M04631g, CAGL0C02497g, SSA3, CAGL0D02150g, CAGL0E01023g, CAGL0L04350g

GO term: post-mRNA release spliceosomal complex
A spliceosomal complex that is formed following the release of the spliced product from the post-spliceosomal complex and contains the excised intron and three snRNPs, either U2 or U12, U5, and either U6 or U6atac.
Identifier: GO:0071014
Parent terms: is a spliceosomal complex
